Organism: Homo sapiens
Source: Gene Ontology annotations
Aspect: molecular function
Evidence codes: IDA direct assay

Genes annotated directly (2):
- PUS1 (pseudouridine synthase 1): enables, IDA PMID:24722331
- SRA1: enables, IDA PMID:20855289

Shown not to apply (1):
- SRA1 : enables, IDA PMID:24486609; IDA PMID:24486611

GO term: steroid receptor RNA activator RNA binding
Binding to a steroid receptor RNA activator RNA (SRA). SRA enhances steroid hormone receptor transcriptional activity as an RNA transcript by an indirect mechanism that does not involve SRA-steroid receptor binding.
Identifier: GO:0002153
Synonyms: SRA binding
Parent terms: is a single-stranded RNA binding
